Set: mir1247
Species: Homo sapiens
Database: Harmonizome dataset GeneRIF Biological Term Annotations
Description: microRNA 1247. microRNAs (miRNAs) are short (20-24 nt) non-coding RNAs that are involved in post-transcriptional regulation of gene expression in multicellular organisms by affecting both the stability and translation of mRNAs. miRNAs are transcribed by RNA polymerase II as part of capped and polyadenylated primary transcripts (pri-miRNAs) that can be either protein-coding or non-coding. The primary transcript is cleaved by the Drosha ribonuclease III enzyme to produce an approximately 70-nt stem-loop precursor miRNA (pre-miRNA), which is further cleaved by the cytoplasmic Dicer ribonuclease to generate the mature miRNA and antisense miRNA star (miRNA*) products. The mature miRNA is incorporated into a RNA-induced silencing complex (RISC), which recognizes target mRNAs through imperfect base pairing with the miRNA and most commonly results in translational inhibition or destabilization of the target mRNA. The RefSeq represents the predicted microRNA stem-loop. [provided by RefSeq, Sep 2009] (NCBI Entrez Gene Database, 100302145)
Set type: biological term
Association: gene-biological term associations from literature-supported statements describing functions of genes
Measurement: association by literature curation

Genes (3):
- MIR941-1 (microRNA 941-1)
- MIR1247 (microRNA 1247)
- SOX9 (SRY-box transcription factor 9)
